Transcription factor: SOX8 (SRY-box transcription factor 8)
Species: Homo sapiens
Database: ChEA3, GTEx co-expression library
Content: the 300 genes whose expression follows the factor's most closely across GTEx samples

Co-expressed genes (300):
CNP, CADM4, QKI, FGF1, PLEKHB1, OLIG2, OLIG1, TSC22D4, RFTN2, FEZ1, GPM6B, GAL3ST1, PAAF1, ABCA2, LHPP, KLHL32, MTURN, BCAS1, TTYH2, C12orf76, SLITRK2, CLIP2, POU3F2, SEC14L5, GDF1,
PMP2, TMEM235, ZNF536, PRR18, GPRC5B, ASPA, MVB12B, SLCO1A2, TAFA5, METRN, AMER2, TBCB, LINC01608, NKX6-2, KCNJ10, S100B, FMNL2, HIPK2, NLGN3, LINC03122, KCNMB4, PCDH9, QDPR, SPOCK3, NTM-AS1,
LINC00320, SHTN1, PHACTR3, APLP1, KIAA0930, ENOPH1, OMG, ITPK1, NKAIN2, PAQR6, LINC01630, BDNF-AS, SEPTIN8, PIP4K2A, TMEM151A, FAHD2CP, MEGF10, PLPPR1, CNTN2, PLLP, LLGL1, PEX5L, SLAIN1, PACS2, PDE6B,
POU3F3, SEPTIN4, SCD5, PSRC1, LPAR1, ERMN, IL1RAPL1, PEA15, PHLPP1, FAM181B, CLDND1, KIF6, GPR62, ADARB2, GPR37L1, TMEFF1, TP53INP2, C18orf32, CDK19, TSR2, GOLGA7, GMFB, NPAS3, CHADL, IGIP,
SLC48A1, DYNC1LI2, FAM171A1, GRID1, ZEB2, SEPTIN7, POLR2F, TTYH1, BCAN, MOG, NIPA1, LHFPL3, LGI3, FRMD5, CNDP1, PKP4, ANKRD40, ASPHD1, MAG, OPALIN, PAQR8, LMF1, PLP1, GRM3, RAP1GDS1,
RAB40B, DBNDD2, NDRG2, LINC01792, ROM1, CERCAM, ADORA1, LINC01102, TMEM144, MBP, SORCS2, USP46, LINC00639, NCAM2, HDAC11, HEPACAM, SOX10, B3GAT1, MTSS2, GPR37, RNF220, MT3, ZCCHC24, HMX1, CDH20,
TNR, ARHGEF26-AS1, SOX2, PCYT1B, RAB11FIP4, TMEM229A, NACAD, PPP2R2B, C10orf90, ANKS1B, C1QL1, MAP4, MAGI2, SECISBP2L, MAPK8IP1, MAP4K4, DSCAML1, CMTM5, TRIM2, SHISA7, DIPK1C, NCAM1, DENND5A, AGAP1, KIAA1755,
CARNS1, GET1, MARCKSL1, MOBP, VSTM2B, PHYHIPL, CCP110, JAKMIP2, FAM120C, NIM1K, VXN, MIR9-1HG, SIRT2, CADM2, ERBIN, ENHO, FAM107A, FAM168A, PTPRZ1, LINC00486, SLC44A1, PSG8-AS1, STMN4, SLC24A2, NKAIN4,
MMD2, TMEM278, DPYSL5, LINC00609, SLC35F1, PANTR1, PAIP2B, LINC01299, CTNND2, MIR9-2HG, RTKN, DCLK2, BAALC, GAREM2, DSCAM, FAM219A, FBXO2, TUBA1A, GDF11, NKX2-2, DLL3, SH3TC2, FA2H, HCN2, COBL,
LANCL1, HDAC2-AS2, YWHAE, CEP97, SMOX, CSPG5, SYT11, DPYSL2, NORAD, UGT8, COLGALT2, LIX1, DNAJB2, RAP2A, LRRC4C, LMCD1-AS1, SH3GL3, LINC01877, LRRC4B, TULP4, MED29, SAP18, NIFK-AS1, TUBB2B, SVIP,
FMN2, CORO2B, GNAO1, KCNIP1, NACC2, TPPP, QTMAN, GPR137B, ZFYVE16, TRIM41, IGSF11, ADAP1, POGK, ASIC1, OBI1-AS1, PSD2, TMPRSS5, ANLN, CACNG4, TMOD2, C1orf122, CENPB, PAQR4, IL17D, AMZ1,
CNTNAP4, CRB2, CDK2AP1, MAP7, SERINC1, AGPAT4, TMTC4, HAPLN2, C22orf46P, MDGA2, HCG23, ATG4C, PPP2R2C, WDFY3-AS2, KCNH8, LINC01103, LOH12CR2, PTPN11, PRTFDC1, SLC6A1, TMEM121, LINC00641, KLHL2, CPB2-AS1, NDP
